Gene list: 7-nitroindazole
Species: Homo sapiens
Database: Harmonizome dataset CTD Gene-Chemical Interactions
Link: http://ctdbase.org/detail.go?type=chem&acc=C080122
Set type: chemical
Association: gene-chemical associations by manual literature curation
Measurement: association by literature curation

Genes (12):
EDNRB, EDN3, EDN1, SLC6A3, GFAP, TP53, PTGS2, TH, ADNP, NOS1, GAPDH, MMP9
